Organism: Xenopus laevis
Source: Alliance of Genome Resources disease annotations
Evidence codes: IEA electronic annotation

Associated genes (2):
- hycc1.S (hyccin PI4KA lipid kinase complex subunit 1 S homeolog): implicated via orthology, IEA based on HYCC1 (Hsa)
- hycc1.L (hyccin PI4KA lipid kinase complex subunit 1 L homeolog): implicated via orthology, IEA based on HYCC1 (Hsa)

Disease: hypomyelinating leukodystrophy 5
A hypomyelinating leukodystrophy characterized by autosomal recessive inheritance of congenital cataract, progressive neurologic impairment, and diffuse myelin deficiency that has material basis in homozygous mutation in the FAM126A gene on chromosome 7p15.
Identifier: DOID:0060793
Synonyms: HLD5; HYCC1-RELATED CONDITION; hypomyelination and congenital cataract; hypomyelination and congenital cataract: HCC; hypomyelination-congenital cataract syndrome
Parent terms: is a autosomal recessive disease; is a hypomyelinating leukodystrophy; is a cataract
